Organism: Gallus gallus
Source: Gene Ontology annotations
Aspect: biological process
Evidence codes: IEA electronic annotation

Genes annotated directly (1):
- IER5 (immediate early response 5): involved in, IEA

GO term: positive regulation of cellular response to heat
Any process that activates or increases the frequency, rate or extent of cellular response to heat.
Identifier: GO:1900036
Synonyms: activation of cellular response to heat stress; positive regulation of cellular response to heat stress; up regulation of cellular response to heat stress; up-regulation of cellular response to heat stress; upregulation of cellular response to heat stress
Parent terms: is a positive regulation of cellular process; is a positive regulation of response to stimulus; is a regulation of cellular response to heat
Regulates: positively regulates cellular response to heat
